Organism: Homo sapiens
Source: DisGeNET, all sources
Class: Disease or Syndrome

Score 0.3 or more (1):
- CTSC (cathepsin C)

Score 0.1 to 0.3 (11):
BIRC5, ADGRE1, SIGLEC5, MCM3AP, TENM2, MFSD1, CRACR2A, NKAIN2, GLT6D1, PKN2-AS1, LINC02022

Disease: Periodontosis
UMLS: C0600298
